GO term: L-serine transport
Species: Sus scrofa
Database: Gene Ontology annotations
Description: The directed movement of L-serine, the L-enantiomer of 2-amino-3-hydroxypropanoic acid, into, out of or within a cell, or between cells, by means of some agent such as a transporter or pore.
Identifier: GO:0015825
Parent terms: is a L-amino acid transport; is a serine transport
Child terms with annotated genes: L-serine import across plasma membrane (1)
Aspect: biological process
Evidence codes: IBA biological aspect of ancestor; IEA electronic annotation; ISS sequence or structural similarity

Genes annotated directly (4):
- SFXN1 (sideroflexin 1): involved in, ISS; IEA
- SFXN3 (sideroflexin 3): involved in, IEA
- SLC1A4 (solute carrier family 1 member 4): involved in, IBA; IEA
- SLC38A5 (solute carrier family 38 member 5): involved in, IEA
